# Abnormal Brain Commissure Morphology MP:0002199

Organism: Mus musculus
Source: Enrichr library MGI Mammalian Phenotype Level 4 2024
Set type: genes associated with a phenotype
Resource: http://www.informatics.jax.org/

Genes (30):
App, Arhgap35, Arhgap5, Casp9, Dmrta2, Dscam, Elp2, En1, Enah, Itpr3, Kif1b, Mapk8ip3, Marcks, Msx1, Ndst1, Nfix, Nr2e1, Nr2f1, Ntn1, Pax2, Pax6, Pfdn1, Psph, Robo1, Robo3,
Shank3, Sox3, Traf6, Tubb3, Usp14
